Disease: facial nerve disease
Species: Mus musculus
Database: Alliance of Genome Resources disease annotations
Description: A cranial nerve disease that is located in the facial nerve (seventh cranial nerve.
Identifier: DOID:1756
Synonyms: acquired facial neuropathy; cranial nerve VII diseases; cranial nerve VII disorders; Facial Myokymia; Facial Myokymias; facial nerve diseases
Parent terms: is a mouth disease; is a cranial nerve disease
Child terms with annotated genes: Moebius syndrome (2); facial neuralgia (6); facial paralysis (9); Melkersson-Rosenthal syndrome (11)
Evidence codes: IEA electronic annotation

Associated genes (11):
- Adcyap1 (adenylate cyclase activating polypeptide 1): marker via orthology, IEA based on Adcyap1 (Rno)
- Atf2 (activating transcription factor 2): marker via orthology, IEA based on Atf2 (Rno)
- Cd59a (CD59a antigen): marker via orthology, IEA based on Cd59b (Rno)
- Cd59b (CD59b antigen): marker via orthology, IEA based on Cd59b (Rno)
- Clu (clusterin): marker via orthology, IEA based on Clu (Rno)
- Csf1 (colony stimulating factor 1 (macrophage)): marker via orthology, IEA based on Csf1 (Rno)
- Gfra1 (glial cell line derived neurotrophic factor family receptor alpha 1): marker via orthology, IEA based on Gfra1 (Rno)
- Hgf (hepatocyte growth factor): implicated via orthology, IEA based on Hgf (Rno)
- Mt3 (metallothionein 3): implicated via orthology, IEA based on Mt3 (Rno)
- Ndufa5 (NADH:ubiquinone oxidoreductase subunit A5): marker via orthology, IEA based on Ndufa5 (Rno)
- Ret (ret proto-oncogene): marker via orthology, IEA based on Ret (Rno)

Further genes annotated to more specific terms (28):
Bdnf, Cdk5, Cdk5r1, Gabrg1, H2-D1, H2-K1, H2-L, H2-Q1, H2-Q10, H2-Q2, H2-Q4, H2-Q6, H2-Q7, H2-Q8, H2-T23, Mymk, Mymx, Ntrk2, Ppia, Trp53, Tubb1, Tubb2a, Tubb2b, Tubb3, Tubb4a,
Tubb4b, Tubb5, Tubb6
